microRNA set: GO0046873 metal ion transmembrane transporter activity
Species: Mus musculus
Database: miEAA, miRWalk GO mature

microRNAs (7):
mmu-miR-149-5p, mmu-miR-15a-5p, mmu-miR-301b-3p, mmu-miR-7b-5p, mmu-miR-190a-5p, mmu-miR-297a-5p, mmu-miR-30e-5p
